Organism: Gallus gallus
Source: Gene Ontology annotations
Aspect: biological process
Evidence codes: IBA biological aspect of ancestor

Genes annotated directly (1):
- FTSJ1 (FtsJ RNA methyltransferase homolog 1 (E. coli)): involved in, IBA

GO term: wobble position ribose methylation
The process in which the ribose base of the nucleotide at position 34 in the anticodon of a tRNA is post-transcriptionally methylated at the 2'O position.
Identifier: GO:0002130
Parent terms: is a tRNA nucleoside ribose methylation
